Disease: hypoplastic left heart syndrome
Species: Homo sapiens
Database: Alliance of Genome Resources disease annotations
Description: A congenital heart disease characterized by abnormal development of the left-sided structures of the heart.
Identifier: DOID:9955
Synonyms: HLHS; left heart hypoplasia syndrome
Parent terms: is a congenital heart disease; is a syndrome
Evidence codes: IAGP association of genotype and phenotype; IEA electronic annotation; IEP expression pattern; IGI genetic interaction

Associated genes (9):
- CHCHD3 (coiled-coil-helix-coiled-coil-helix domain containing 3): implicated via orthology, IEA based on Chchd3 (Dme)
- CHCHD6 (coiled-coil-helix-coiled-coil-helix domain containing 6): implicated via orthology, IEA based on Chchd3 (Dme)
- FOXP1 (forkhead box P1): marker, IEP PMID:18344372
- GJA1 (gap junction protein alpha 1): implicated, IAGP PMID:11470490
- HAND1 (heart and neural crest derivatives expressed 1): implicated via orthology, IEA based on Hand1 (Mmu)
- MYH7 (myosin heavy chain 7): implicated, IGI PMID:27789736
- NKX2-5 (NK2 homeobox 5): implicated, IAGP | implicated via orthology, IEA based on Nkx2-5 (Mmu)
- RBFOX2 (RNA binding fox-1 homolog 2): marker, IEP PMID:27485310
- SAP130 (Sin3A associated protein 130): implicated via orthology, IEA based on Sap130 (Mmu), sap130a (Dre)
